regulation of cell adhesion involved in heart morphogenesis (GO:0061344)
Mus musculus, miEAA, GO Annotations indirect mature

microRNAs (10):
mmu-miR-133a-5p mmu-miR-146b-5p mmu-miR-34a-5p mmu-miR-380-3p mmu-miR-146a-3p mmu-miR-146a-5p mmu-miR-124-3p mmu-miR-34a-3p mmu-miR-34c-5p mmu-miR-139-5p
